dyslexia
Homo sapiens, Harmonizome dataset GWASdb SNP-Disease Associations

Link: http://jjwanglab.org/gwasdb/gwasdb2/gwasdb2/go_trait/DOID:4428
Set type: disease
Association: gene-disease associations by manual GWAS curation
Measurement: genetic association by data aggregation from genome-wide association and other genetic association studies

Genes (53):
MYO18B, PCSK6, GPC3, FBXL18, MNS1, CIDEC, PAMR1, VGLL4, TEX9, STAP1, ADAMTSL1, CERK, ADAMTS5, CCDC102B, GABPB1, NT5C3A, TKT, PREP, HNF1A, ZNF385B, ZNF385D, TP63, GRK5, KCNT2, CYRIB,
E2F8, TACR1, MEGF6, FHOD3, RAB11FIP4, SGCZ, THSD4, RPA1, ADGB, TMEM87B, FOXP1, GRID2, MAGI1, PRKCB, CACNA2D1, CCDC82, CNTN5, SHISA9, UGT2B4, FILIP1, TRPA1, ARHGEF16, CENPC, LILRP2, GJA1,
GTPBP10, LTBP1, HCRTR1
